cytoplasmic translational initiation (GO:0002183)
Caenorhabditis elegans, WormEnrichr library GO Biological Process AutoRIF

Set type: genes linked to the term through PubMed papers that mention both

Genes (31):
- rab-7 (Ras-related protein Rab-7a)
- car-1 (Protein LSM14 homolog car-1)
- lin-41 (Protein lin-41)
- spn-4 (RRM domain-containing protein)
- vab-1 (Ephrin receptor 1)
- lin-14 (Protein lin-14)
- kin-29 (Serine/threonine-protein kinase kin-29)
- ain-1 (ALG-1 INteracting protein)
- gld-2 (Poly(A) RNA polymerase gld-2;polynucleotide adenylyltransferase)
- oma-2 (CCCH-type zinc finger protein oma-2)
- ifet-1 (Translational repressor ifet-1)
- rnp-3 (RRM domain-containing protein)
- oma-1 (CCCH-type zinc finger protein oma-1)
- mex-3 (Growth-regulating factor;K Homology domain-containing protein)
- pal-1 (Homeobox protein pal-1)
- patr-1 (Protein PAT1 homolog 1)
- mel-26 (Protein maternal effect lethal 26;Protein roadkill)
- lin-28 (Protein lin-28)
- egl-15 (Myoblast growth factor receptor egl-15;receptor protein-tyrosine kinase)
- gld-1 (Female germline-specific tumor suppressor gld-1)
- slcr-46.3 (Proton-coupled folate transporter)
- ain-2 (ALG-1)
- ife-4 (Eukaryotic translation initiation factor 4E-4)
- meg-1 (Protein meg-1)
- ife-1 (Eukaryotic translation initiation factor 4E-1;eIF-4F 25 kDa subunit)
- vpr-1 (Major sperm protein)
- pgl-1 (Guanyl-specific ribonuclease pgl-1)
- cdk-1 (Cyclin-dependent kinase 1)
- daf-12 (Nuclear hormone receptor HR3;Nuclear hormone receptor family member daf-12)
- cgh-1 (ATP-dependent RNA helicase cgh-1)
- ife-5 (Eukaryotic translation initiation factor 4E-5)
